Organism: Homo sapiens
Source: ChEA3, ARCHS4 co-expression library
Content: the 300 genes whose expression follows the factor's most closely across public RNA-seq samples

Co-expressed genes (300):
CDC42BPA, DDX43, CSNK1A1, RGPD6, TDRD15, CCT8L2, DCAF4L2, TENT5D, USP34, TJP1, RIF1, GOLGA4, ZNF518A, HECTD1, DST, USP31, WDFY3, TSPYL5, NCKAP1, KMT2C, MED13, TEAD1, WEE2, UBR3, BLTP1,
ZNF840P, TBL1XR1, TOR1AIP2, PPP6R3, AKAP11, NLRP9, SAMD12, NF1, PIK3C2A, CAMSAP2, GDF9, OAZ1, SLK, SH2D4A, DNAJC3, RPL18, COPE, KTN1, TRIM77, CYBA, PFN1, BMPR2, TAOK1, CFL1, TUBB8P7,
TEX15, ACTL8, PALS1, TUBB8B, CUL5, MYO9A, SBNO1, GLS, NLRP13, OOSP2, CFAP58, RALY, PPP1CB, UNC13C, BRCA2, RB1CC1, KPNA7, NLRP4, PDE8B, OOEP, ROCK2, TPRXL, LMO7, STAM2, REC114,
MGA, PPP4C, LPP, LCOR, ARHGEF12, REV3L, ARHGAP5, MACF1, CACUL1, TMEM33, TULP4, TRABD, BTG4, RASAL2, RAB21, PTPN14, SLC30A7, DLG1, NOP53, UBA6, TRIP12, GEMIN5, ERBIN, LIMD2, GOLGB1,
TOPAZ1, TSPYL1, PATE3, PCM1, ACCSL, LCLAT1, SNRPB, SMG1, AEBP2, TRIP11, DOCK5, LIN7C, BIRC6, BCL2L10, LIMA1, AFF4, FAM13A, ATL3, RPS15, FNDC3B, GNG12, BRWD1, PTPN3, MKLN1, PTK2,
NIPBL, EBLN1, PPP1CA, RPS9, TUBB7P, TMTC3, REEP3, SAR1B, FNIP1, CSK, DCUN1D4, SYNJ2BP, TUBB8, RAC2, ARFGEF1, ARPC1B, OTUD3, MYO1B, CAPZB, ANKRD40, ARHGAP32, SF3A2, PRR13, SETD7, TRIM77BP,
EIF4E, ANKIB1, DOP1A, ARL6IP4, SHKBP1, LARP4, ERO1A, EXOC5, TMSB4X, ZFX, RBM42, PAIP1, ZP2, DCTN4, KIAA1217, FAU, DICER1, ARHGDIB, SNX13, HCLS1, RYK, PPP4R3C, CCDC6, EIF3G, PSMB10,
EEA1, LAPTM5, RPAP2, ARF5, SMAD2, ALMS1, OXR1, EHBP1, CNPY3, RNF167, HELZ, NCAPD2P1, RALGAPA1, ESRP1, RAB5C, MICAL2, VPS13A, DLGAP5, LARP4B, TLK1, H1-1, AURKAIP1, ADAD1, RAP1GDS1, TSPY7P,
INO80D, EYA3, SLMAP, GPSM3, DZIP3, RAB22A, SEC22B, TDRD1, JMY, ECPAS, GMFG, SHISA5, POLR2E, DPPA5, HLA-E, SLC25A6, MFNG, RPS2P5, BPTF, SRSF6, NAPG, SGMS2, PSD3, ITGA2, TUBB8P10,
FRYL, FERMT3, RANBP2, GFPT1, FER, ZFYVE9, TWF1, NLRP11, PIWIL2, GUK1, TANC2, USP53, LSP1, NAA11, CLTC, TASOR2, ARHGAP29, PTEN, SAMD4A, QSER1, KATNAL1, FEZ2, TDRD6, SEC31A, ARHGAP4,
SFT2D2, SH3D19, ZC3H11A, RAB11B, TNRC6B, SAR1A, MIPOL1, SNTB2, EXOSC6, BPNT2, TUBBP5, KIF5B, LMAN2, ZAR1L, OSBPL10, CPEB4, TMEM263, ARID2, TAGLN2, PADI6, ZDHHC21, MBNL2, CORO1A, SCAND1, RBM46,
ASH1L, CARMIL1, PHLDB2, GRK2, DDAH1, EFR3A, GRK6, IL6ST, JTB, FLOT2, KPNA4, UGCG, SNRPA, RPL10, RIN3, ETNK1, OR8G5, RASA1, NOC3L, RNF166, BOD1, TOM1L1, RPL29, ANKRD17, PTPN6

Transcription factor: CLOCK (clock circadian regulator)
